Organism: Rattus norvegicus
Source: Gene Ontology annotations
Aspect: molecular function
Evidence codes: IBA biological aspect of ancestor; IEA electronic annotation; ISO sequence orthology

Genes annotated directly (4):
- Ica1 (islet cell autoantigen 1): enables, IBA; ISO
- Ica1l (islet cell autoantigen 1-like): enables, IBA
- Pick1 (protein interacting with PRKCA 1): enables, ISO
- Arfip2 (ARF interacting protein 2): enables, IEA; ISO

GO term: membrane curvature sensor activity
Preferential binding of proteins on curved membranes. The binding to curved membranes by insertion (aka wedging) to curved membranes is mediated by both the hydrophobic and hydrophilic faces of the helix of membrane curvature sensing (MCS) proteins.
Identifier: GO:0140090
Parent terms: is a molecular sensor activity
